Organism: Saccharomyces cerevisiae
Source: YeastEnrichr library PPI Hubs BioGRID 2018
Set type: interaction partners of the named gene

Genes (165):
ABD1 AIM4 AMD1 ASC1 ASF1 ASR1 BBC1 BCY1 BRE5 BUD3 CBF5 CDC73 CEG1 CET1 CFT2 CHD1 CKA1 CKA2 CKB1 CKB2 COX20 CRM1 CRP1 CSE4 CTR9
CUZ1 DBP10 DBP3 DBP9 DHH1 DIM1 DOT6 DSN1 DST1 ESA1 ESF1 ESS1 FIN1 GCN2 GCN5 GIS2 GPN2 HCA4 HEL2 HOG1 HOT1 HRP1 HSP104 IKI3 IMD4
JHD2 JIP5 KRE33 LAS1 LEO1 LGE1 LOC1 LSB3 MAP2 MLP2 MMS22 MRT4 MTR4 NAM7 NHP6A NHP6B NOG1 NOP1 NOP14 NOP2 NOP7 NPA3 NPL3 NRD1 NSA1
NUP84 PAB1 PAF1 PAP1 PMC1 POB3 POL1 POL2 PPH3 PRP40 PSY2 PSY4 PTC6 PUF6 RAI1 REF2 RFC1 RIX1 RLI1 RNA14 RNA15 ROK1 RPA135 RPA190 RPA34
RPA43 RPA49 RPB11 RPB2 RPB3 RPB4 RPB5 RPB7 RPB8 RPB9 RPC10 RPC40 RPC82 RPN11 RPO21 RPO26 RRN3 RRP1 RRP5 RSP5 RTF1 RTR1 SBP1 SEC4 SEN1
SET2 SGF73 SGV1 SHP1 SMC2 SMC3 SMT3 SPN1 SPT16 SPT4 SPT6 SPT7 SUA7 SUB1 SUP35 SUS1 SVL3 TAF12 TAF14 TAF5 TAF6 TFG1 TFG2 THO1 TIF3
TIF5 TMA22 TOM1 TPK1 TPK2 TRM112 TSR1 UBP3 UBP8 UFO1 URN1 VIP1 YGR054W YRA1 YRA2

Set: SPT5
